Organism: Homo sapiens
Source: ChEA3 tissue library, fibroblast
Content: genes co-expressed with the factor in samples of this tissue

Co-expressed genes (300):
GALR1, PNPLA1, SHISAL2A, AC010886.2, CCDC158, LY9, SLC4A5, CA6, WDR17, UNC13C, RP11-307A17.2, CATSPERB, C8orf74, USHBP1, HPSE, PRRG4, TERB1, DRC7, DNAAF6, CHRNA7, MRPS17P1, DRAXIN, CTB-134H23.3, CPAMD8, ZKSCAN3,
DNAAF1, RTBDN, WHAMM, ACACB, ZNF583, GOLGA6L22, FTLP10, CYP2B7P, LINC02898, IL40, TINCR, ANKRD36BP2, MISO1, SYNE4, ABHD1, STRC, SPATA6L, AMD1P4, IL2RA, AL354828.1, UBE2Q2P2, CLEC7A, NFAM1, RP11-231P20.2, TMPRSS2,
FCRL1, TSGA13, PTPN7, ONECUT3, WHAMMP2, IYD, ZBTB8A, MED15P9, STMND1, KIF6, MAK, ZNF670-ZNF695, NLRP12, PDE6A, LRG1, MDS2, CFAP97D1, IKZF3, SIDT1, TCF23, DCDC1, GGT6, CCDC30, ANKLE1, CRX,
CYP4F3, TRPM8, MZB1, SFTPB, ATP1A4, CFAP107, VMAC, C4BPB, TMPRSS11BNL, ZNF169, PGCKA1, TNFRSF9, DHODH, SLC26A8, EYS, ANOS2P, RP11-7G12.1, ZNG1F, RP11-74M13.4, TMEM105, SLFN12L, CARF, DNAH3, TMEM91, TMEM134,
KRT42P, WDR93, RP11-515E23.1, LRRC57, SIGLEC8, PLEKHD1, RP5-1000K24.2, TEX13C, IFNLR1, ZIM3, RP11-484L7.2, ATP6V0D2, ZDHHC8BP, CTB-1048E9.7, ARHGAP42P4, AGBL4, RP1-217P22.2, AC009961.2, GLB1L2, BARX2, NOS2P3, TRPM6, C2orf81, GTF2IP11, RP11-153M7.3,
RP11-466F5.6, RPS3AP40, PRR19, KLK11, RP11-555K12.1, SPACA9, CEACAM22P, FTLP3, TCAF2, PTCHD1, PCDHGA8, RP11-713H12.1, IL23R, FCAR, NOS1, TLCD3B, SLC14A2, CFAP221, PRLHR, RPL7P41, RP11-382D8.5, SPATA21, ZNF506, AIM2, RILPL2,
GADL1, RP1L1, ANKRD45, MAPK13, GSDMA, AC013474.4, PDE4C, RASSF6, NWD1, HYAL4, ZNF843, C6orf163, FCRL2, LYL1, SLC44A3-AS1, SACK1F, TCERG1L, LILRA6, FAM227A, AC005281.1, CR1, SERPINA10, NTRK3, GMFG, PRSS40A,
RP5-1198O20.5, HSPE1P10, AP002962.1, ADGRG2, NXNL2, RSPH10B, ARHGAP15, CIROZ, ADGRG4, CFAP92, SPN, RTN3P1, PSPN, MYL10, CFAP69, IGSF6, YWHAQP5, ESR2, CTCFL, FAM47E, FAM186A, NYAP2, COL28A1, ATP10B, RSPH10B2,
HAMP, IGHVII-20-3, SULT1C4, TLR10, FAM153B, KCNA7, RP11-536C10.3, SMIM11B, TRIM58, AC007969.5, ARL11, PPP5D1P, RP11-266L9.1, NR1I3, VWA5B1, DUOX1, CTC-281F24.3, SLIT1, MYO1F, NEIL1, ZC3H12D, TRIT1, NCMAP, SLC30A2, HTN1,
GLIPR1L2, GYG2P1, RP11-617J18.1, SLC36A3, SLC25A34, REXO1L1P, STAP2, OR4A14P, FAM3B, WNT9B, LILRB1, ACSM2A, AC156455.2, MANSC1, PYGM, DGKB, XKR5, DOC2B, APOC1P1, RP11-111F16.2, A2ML1, HSH2D, CYTH4, RP11-551L14.4, DNAJC5G,
RPL23AP21, ZNF793, SANBR, TSLIG3C, DMBT1L1, ZNF737, EPS15P1, PINLYP, CCDC122, FAM9C, TAS2R4, CLK4, PCDHA4, SEC14L4, LDHAL6CP, MRPS33, SCAI, SLC51A, PAAF1, AC110926.4, FAM221A, MEFV, HRH4, NIBAN3, LILRA2,
HERC2P4, ST18, OPRD1, PIGR, RP11-1348G14.1, RSU1P2, CA5A, EEF1A1P26, TBC1D27P, SLC13A5, CRTAM, UGT2A1, ZSWIM7, GP2, DSTYK, MRLN, ASPA, MYLK3, CLEC4M, OVOS2P, RINL, CSNK1A1, TASL, ZNF674, CATSPERG

Transcription factor: SCML4 (Scm polycomb group protein like 4)
